# manganese ion homeostasis

Organism: Arabidopsis thaliana
Source: Gene Ontology annotations
Aspect: biological process
Evidence codes: IMP mutant phenotype

Any process involved in the maintenance of an internal steady state of manganese ions within an organism or cell.

Genes annotated directly (2):
- ECA3 (endoplasmic reticulum-type calcium-transporting ATPase 3): acts upstream of or within, IMP PMID:18024560
- NRAMP1 (natural resistance-associated macrophage protein 1): acts upstream of or within, IMP PMID:20228245

Further genes annotated to more specific terms (15):
AT1G21140, AT1G76800, AT3G25190, AT3G43630, AT3G43660, CAX1, CAX3, EIN2, MTP11, NRAMP2, NRAMP3, NRAMP4, NRAMP5, NRAMP6, VIT1

Identifier: GO:0055071
Parent terms: is a monoatomic cation homeostasis; is a inorganic ion homeostasis
Child terms with annotated genes: intracellular manganese ion homeostasis (16)
